Organism: Homo sapiens
Source: Enrichr library Rummagene transcription factors
Set type: gene sets mined from supplementary tables of open-access papers
Resource: https://rummagene.com/

Genes (216):
ANXA8L1, WARS2, KRI1, EIF1AD, MKI67, ZNF268, H4C13, NEIL3, ZNF597, LRRC8C, SMN2, EGFL7, ACOT11, DNTTIP2, RPP25, BOLA2B, TMA16, RAD51B, RGS5, UNC80, KICS2, ACBD5, GEN1, CRACD, ZNF184,
APBA2, LIN9, BORCS6, H4C2, EAPP, TSN, OLR1, SMURF2, TMEM120B, SLC7A11, ADPRHL1, STIMATE, AMN1, LOXHD1, ZNF735, OPHN1, TMPRSS7, METTL2A, RCAN3, TAF8, RTN4R, NAALAD2, INA, DMXL1, SLC13A3,
CWC22, SFMBT1, CNTRL, BST2, NDUFB4, ELK4, AIFM2, BCL7A, H4C14, RASL10B, TAF5L, HS6ST1, STRA6, RASGRP4, CCR9, H4C9, AP1AR, TRDMT1, RRAGD, H4C12, TOR2A, SAMD8, SPAG1, ELP1, EXOC6B,
TRAM1L1, ITPKB, CCDC134, B4GALNT1, SLC35D1, TRIM7, DNAJC16, NPAT, PAG1, WIPF2, ERI1, WWC2, TMEM65, METTL2B, MYOZ1, LRATD2, DPF1, XYLB, KIT, SBSPON, REPS1, KNL1, COCH, TLR6, EXOC8,
STX11, GCH1, ADAMTSL3, CCNJ, ANK3, FAM76A, KNOP1, SYNRG, DNAH14, DDX20, CBX8, ZNF486, ZNF506, SUCO, EPHX4, ZC2HC1C, CCDC81, FRMD3, SLC4A11, ANXA8, CNTROB, FAM135A, ZNF484, SEPTIN8, TMCO4,
EPOR, RANBP2, PYROXD1, AKAP1, PHF7, PLA2G4C, SLC25A32, WDR5B, ZBTB41, ZNF679, KCTD1, MAPK8, SUDS3, NCAM1, KCNMB4, CEP57L1, UTP20, CNEP1R1, F11R, ELAPOR2, TMCC1, ITGA6, CHD7, H2BC11, GAS2L1,
ZNF722, SACK1H, PGPEP1, TAF1A, NECTIN1, NLRP3, HEATR5A, ZFP69, NUDCD1, MPP3, OOEP, BOLA2, H4C16, CCDC69, RPRD2, CEP170B, PIK3C2B, H4C15, EGF, WWOX, PERM1, H4C1, PLEKHG5, ANK2, H4C8,
NRGN, KREMEN1, H4C3, CHAC2, ETAA1, ZNF136, IL12A, DYNC1LI1, EPC2, LYPD6, H4C4, SMN1, H4C5, PRPS1L1, SHPRH, OTULINL, CNOT6L, SELENOH, CPVL, BRWD3, KCNK13, H4C6, H4C11, ARSG, TMEM144,
ARL6, BCL6B, APLF, ZNF341, GNGT2, SEPTIN4, SIRAL2, CXADR, DUSP7, ING5, MED21, IGFLR1, G2E3, DNAAF19, ABHD18, THEM5

Set: PMC8481886-Table 1.xlsx-A subsets-iMSC UC MSC MSC
Study: PMC8481886
